Relations of Homo sapiens SERPINB5 in MSigDB transcription factor motif sets, through Pathway Commons

SERPINB5 has its expression controlled by JUN; MAFG; NF1; NFE2; NFE2L1; NKX2-1; PAX4; SMAD1; TCF3.